# CREM (cAMP responsive element modulator)

Organism: Homo sapiens
Source: ChEA3, ARCHS4 co-expression library
Content: the 300 genes whose expression follows the factor's most closely across public RNA-seq samples

Co-expressed genes (300):
SPMIP9, ANKRD62, CD69, NR4A3, SAMSN1, UBTFL10, BCL2A1, POTEB, ZNF331, NMBR, OR51L1, NR4A2, CD83, PSMA8, CYTIP, SELENOK, CCRL2, GPR183, RBM46, RGS1, PLAUR, CCL3, CCL3L1, CCL3L3, NINJ1,
HAVCR2, KMO, SUPT20H, ID2, ISG20, OLR1, MS4A7, MTATP6P25, TNFAIP8, IL36G, REL, MAP3K8, C1QB, OR8K3, YPEL5, EIF1, TNFAIP6, SGK1, TCFL5, IRAK2, CD48, P2RX4, B2M, SERTAD1, CXCL3,
NRIP3, MCHR2, STK17B, FCER1G, PRELID2P1, RHOH, SERPINB2, CCL4, ATP6V0B, UPP1, BTG1, CXCL8, TMEM52B, POTEB2, CCL4L2, BID, ATP6V1F, CSRNP1, EVI2A, STX11, ABCA17P, ANKRD62P1, SNX9, GK, PLEK,
ADORA2A, ARHGEF26, CXCL16, GLA, RASGEF1B, CD53, MCOLN2, HBP1, EGR2, SLFN11, PLK3, ALOX5AP, C1QA, RAB20, USP36, LPXN, PCNPP3, WFDC3, SRGN, DNAJB9, CD86, KRT18P55, PDE4B, SLA, SDCBP,
HBEGF, SH2D2A, SLC16A10, CCR4, CD58, IFI35, SLC11A1, PLA2G12AP2, TNF, ZC3H12D, TRAT1, BLACE, NFKBID, GBP2, RILPL2, CD3D, COQ10B, NPHS1, CLEC2D, CLEC2B, CD2, GSTO1, NSMAF, SFR1, GPX1,
FCAR, RGCC, GPR171, P2RY10, OSM, GPR65, CSF2RA, ADA, ZNF267, ATP6V0E1, IL2RA, IL2RG, MTND1P20, NR3C1, ZFP36, C1QC, OSER1, SELENOT, RP2, SLAMF1, MS4A4A, SYTL3, RELB, CD28, NR4A1,
ELF1, LARP1, GTF2B, PFDN5, CYLD, HLA-DRB1, SLC2A5, RHBDF2, ARL8B, TCF23, GTF2I, GPX1P1, CD40LG, EGR3, UBTF, OR2B3, HERPUD1, TRAF1, VSIG4, NFE2L1, PLSCR1, SLC31A2, RAB8B, CDC42BPB, RRN3P1,
TRGV6, BATF, MRPS5P3, ARID5A, GPR84, HDLBP, PRRC2A, U2AF2, TANK, BLTP2, TAOK2, SAT1, ZC3H7B, ZNF664, RPS27P16, ADGRD2, RAD23B, PMAIP1, GANAB, HDGF, AMD1P4, MTATP6P23, CCNH, TNIP3, IGFLR1,
IL7R, PRDM1, PHF7, TNFSF8, CDC42SE2, PRKCSH, LSM14B, SP1, ZC3H12A, CHMP1B, REPIN1, ARFGAP3, STAT4, NACC1, LEPROTL1, TNFSF14, SLC25A19, LY86, RPEP2, FAM120A, SLAMF7, H3-3B, PBX2, SLC2A6, TRAC,
TMEM70, ABL1, TAMALIN, SREBF2, GTF3C1, NANS, SRA1, ARHGAP35, PRRC2B, CATIP, PTPN22, HLA-DRB4, GLIPR1, BAG6, PLCG1, RGPD5, ICOS, EEF2, SELENOS, FTH1P3, UBE2B, TRAV8-2, ATXN7L3, EIF4G1, PSMA6,
ACIN1, MSR1, HSCB, AIF1, LIPN, ZNF512B, ELL2, HLA-DRB5, COMMD5, AKAP13, RNASET2, DNTTIP2, HLA-DMA, BTG3, CMTM6, STK4, ANKRD52, TEDDM2P, TRAF7, OTOA, PCED1B, TREM2, SSRP1, NOP9, MAZ,
C3AR1, SMG5, ACOT9, CNOT12, MPRIP, NOTO, MMP19, GLB1L, PRPF19, PRR12, UBDP1, SDS, ZFAND2A, KPNB1, MTA1, EMP3, NELFB, SERPINB8, CD96, DAB2IP, DDX42, HNRNPL, SCRIB, CATSPERT, TNPO2
